Relations of Homo sapiens ZNF765 in curated interaction databases, through Pathway Commons

ZNF765 interacts with ARID5A (IntAct/BioGRID) [PMID 32296183]; BPIFA1 (IntAct/BioGRID) [PMID 32296183]; CENPP (IntAct/BioGRID) [PMID 32296183]; CUL9 (BioGRID) [PMID 33961781]; DDIT4L (IntAct/BioGRID) [PMID 32296183]; DZIP3 (IntAct/BioGRID) [PMID 25416956]; FBLN5 (BioGRID) [PMID 33961781]; INCA1 (IntAct/BioGRID) [PMID 32296183]; LTBP2 (BioGRID) [PMID 33961781]; MCCD1 (IntAct/BioGRID) [PMID 32296183]; NOTCH2 (BioGRID) [PMID 33961781]; OTX2 (IntAct/BioGRID) [PMID 32296183]; REL (IntAct/BioGRID) [PMID 25416956]; RNF4 (BioGRID) [PMID 29180619]; RUSC1 (IntAct/BioGRID) [PMID 32296183]; TRIM28 (BioGRID) [PMID 33961781]; TSC1 (IntAct/BioGRID) [PMID 32296183]; UQCC2 (IntAct/BioGRID) [PMID 32296183]; USHBP1 (IntAct/BioGRID) [PMID 25416956]; VIRMA (BioGRID) [PMID 29507755]; YPEL3 (BioGRID) [PMID 32296183]; ZNF467 (BioGRID) [PMID 33961781]; ZNF581 (IntAct/BioGRID) [PMID 32296183].